Gene set: phosphotransferase activity, phosphate group as acceptor (GO:0016776)
Species: Saccharomyces cerevisiae
Database: YeastEnrichr library GO Molecular Function 2018
Set type: genes annotated to a Gene Ontology molecular function

Genes (18):
- ADK1 (adenylate kinase ADK1)
- ADK2 (adenylate kinase ADK2)
- ARG82 (inositol polyphosphate multikinase)
- CDC8 (bifunctional thymidylate/uridylate kinase)
- ERG8 (phosphomevalonate kinase)
- FAP7 (nucleoside-triphosphatase)
- GUK1 (guanylate kinase)
- KCS1 (inositol polyphosphate kinase KCS1)
- LSC1 (succinate--CoA ligase (GDP-forming) subunit alpha)
- MRE11 (MRX complex nuclease subunit)
- RAD50 (MRX complex DNA-binding subunit)
- THI20 (trifunctional hydroxymethylpyrimidine kinase/phosphomethylpyrimidine kinase/thiaminase)
- THI21 (bifunctional hydroxymethylpyrimidine kinase/phosphomethylpyrimidine kinase)
- THI22 (putative phosphomethylpyrimidine kinase)
- URA6 (bifunctional uridylate/adenylate kinase)
- VIP1 (inositol polyphosphate kinase VIP1)
- VTC4 (Vtc4p)
- YNK1 (nucleoside diphosphate kinase)
